GO term: skeletal system morphogenesis
Species: Canis lupus familiaris
Database: Gene Ontology annotations
Description: The process in which the anatomical structures of the skeleton are generated and organized.
Identifier: GO:0048705
Synonyms: skeletal morphogenesis
Parent terms: is a animal organ morphogenesis; part of skeletal system development
Child terms with annotated genes: cartilage condensation (2); embryonic skeletal system morphogenesis (28); bone trabecula formation (1); bone morphogenesis (23)
Aspect: biological process
Evidence codes: IBA biological aspect of ancestor; IEA electronic annotation; ISS sequence or structural similarity

Genes annotated directly (2):
- TBX4 (T-box transcription factor 4): involved in, IEA; ISS
- RFLNB (refilin B): involved in, IBA; IEA

Genes annotated directly: involved in, IEA (6):
- SH3PXD2B (SH3 and PX domains 2B)
- FGFR2 (fibroblast growth factor receptor 2)
- ANKRD11 (ankyrin repeat domain containing 11)
- HHIP (hedgehog interacting protein)
- RAB33B (RAB33B, member RAS oncogene family)
- RFLNA (refilin A)

Genes annotated directly: involved in, IBA (5):
- COL28A1 (collagen type XXVIII alpha 1 chain)
- COL3A1 (collagen type III alpha 1 chain)
- COL5A1 (collagen type V alpha 1 chain)
- COL5A3 (collagen type V alpha 3 chain)
- COL1A1 (collagen type I alpha 1 chain)

Further genes annotated to more specific terms (52):
- DLX5 (distal-less homeobox 5)
- COL13A1 (collagen type XIII alpha 1 chain)
- LTF (lactotransferrin)
- HOXA3 (homeobox A3)
- ACTN3 (actinin alpha 3)
- TWIST1 (twist family bHLH transcription factor 1)
- TMEM119 (transmembrane protein 119)
- HOXD3 (homeobox D3)
- LHX1 (LIM homeobox 1)
- NOG (noggin)
- HOXC4 (homeobox C4)
- NPR2 (natriuretic peptide receptor 2)
- OTOR (otoraplin)
- HOXA4 (homeobox A4)
- OSR1 (odd-skipped related transcription factor 1)
- HOXC5 (homeobox C5)
- MMP13 (matrix metallopeptidase 13)
- HOXB9 (homeobox B9)
- CER1 (cerberus 1, DAN family BMP antagonist)
- DYNC2I1 (dynein 2 intermediate chain 1)
- HOXD9 (homeobox D9)
- STC1 (stanniocalcin 1)
- IFITM5 (interferon induced transmembrane protein 5)
- ALX1 (ALX homeobox 1)
- SOX9 (SRY-box transcription factor 9)
- TIFAB (TIFA inhibitor)
- FBN2 (fibrillin 2)
- ATF2 (activating transcription factor 2)
- HOXA1 (homeobox A1)
- A0A8I3NZU7
- FGFR3 (fibroblast growth factor receptor 3)
- NIPBL (NIPBL cohesin loading factor)
- HOXB4 (homeobox B4)
- SFRP4 (secreted frizzled related protein 4)
- PDGFRA (platelet derived growth factor receptor alpha)
- SOX11 (SRY-box transcription factor 11)
- HOXB3 (homeobox B3)
- HOXC11 (homeobox C11)
- DSCAML1 (DS cell adhesion molecule like 1)
- HOXD4 (homeobox D4)
- CYP26B1 (cytochrome P450 family 26 subfamily B member 1)
- EIF4A3 (eukaryotic translation initiation factor 4A3)
- LRP5 (LDL receptor related protein 5)
- BMP4 (bone morphogenetic protein 4)
- TGFBR2 (transforming growth factor beta receptor 2)
- NPPC (natriuretic peptide C)
- CTNNB1 (catenin beta 1)
- INPPL1 (inositol polyphosphate phosphatase like 1)
- MTHFD1L (methylenetetrahydrofolate dehydrogenase (NADP+ dependent) 1 like)
- HOXA9 (homeobox A9)
- NEUROG1 (neurogenin 1)
- TRPV4 (transient receptor potential cation channel subfamily V member 4)
